Leg muscle stiffness
Homo sapiens, DisGeNET, all sources

UMLS: C4024610
Class: Sign or Symptom

Score 0.1 to 0.3 (13):
KIF1A KIF5A MT-ATP6 PODXL SPAST VAMP1 SYNJ1 DNAJC6 LDB3 ATP13A2 ZFYVE26 ANO10 DARS2
